Organism: Rattus norvegicus
Source: Reactome, Enrichment Map gene sets
Note: members projected from human orthologs

Genes (1690):
A4gnt, Aaas, AABR07029195.1, AABR07058479.1, AABR07059877.1, AABR07060610.1, Abca3, Abraxas1, Abraxas2, AC132020.1, Acad8, Acadsb, Acat1, Ace, Ace2, Aco2, Acot1, Acot2, Acot3, Acot5, Actb, Actl6a, Actr10, Actr1a, Actr5,
Actr8, Adam10, Adamts1, Adamts10, Adamts12, Adamts13, Adamts14, Adamts15, Adamts16, Adamts17, Adamts18, Adamts19, Adamts2, Adamts20, Adamts3, Adamts4, Adamts5, Adamts6, Adamts7, Adamts8, Adamts9, Adamtsl1, Adamtsl2, Adamtsl3, Adamtsl4,
Adamtsl5, Adgrf5, Adora2a, Adora2b, Adra2a, Adra2c, Adrb2, Adrm1, Afg3l2, Afp, Agt, Ahsg, Akp3, Alas1, Alb, Aldh18a1, Aldh1b1, Aldh2, Alg1, Alg12, Alg13, Alg14, Alg2, Alg3, Alg5,
Alg6, Alg8, Alg9, Alpi, Alpl, Alpp, Ambn, Amdhd2, Amelx, Amfr, Amtn, Ank1, Ankrd28, Ankrd9, Ano8, Apc, Apeh, Aplp2, Apoa1, Apoa2, Apoa5, Apob, Apoe, Apol11a, Apol2,
Apol7al1, Apol7bl1, Apol9a, App, Ar, Arcn1, Areg, Arf1, Arf3, Arf4, Arf5, Arfgap1, Arfgap2, Arfgap3, Arg2, Arrb1, Arrb2, Arsa, Arsb, Arsg, Arsi, Arsj, Arsk, Arsl, Art3,
Art4, Asb1, Asb11, Asb12, Asb13, Asb14, Asb15, Asb16, Asb17, Asb18, Asb4, Asb5, Asb6, Asb7, Asb8, Asb9, Asgr1, Asgr2, Asxl1, Asxl2, Atp5f1a, Atp5f1b, Atp5f1c, Atp5mg, Atp5pd,
Atp5pf, Atp5po, Atp6ap2, Atxn3, Atxn7, Aurkb, Axin1, Axin2, B3galnt2, B3glct, B3gnt2, B3gnt3, B3gnt4, B3gnt5, B3gnt6, B3gnt7, B3gnt8, B3gnt9, B4galnt2, B4galt2, B4galt3, B4galt4, B4galt5, B4galt6, Babam1,
Babam2, Bap1, Bard1, Bche, Bcl10, Bdh1, Becn1, Bet1, Bet1l, Bglap, Birc2, Birc3, Birc5, Blm, Bmi1, Bmp15, Bmp4, Bpifb2, Brca1, Brcc3, Bst1, Btbd1, Btbd6, Btrc, C1galt1,
C1galt1c1, C3, C4a, C4b, Calm3, Calr, Camkmt, Cand1, Canx, Capza1, Capza2, Capza3, Capzb, Casp8ap2, Cbx2, Cbx4, Cbx8, Ccdc22, Ccdc59, Ccdc8, Ccn1, Ccna1, Ccna2, Ccnf, Ccp110,
Cct2, Cct3, Cct4, Cct5, Cct6a, Cct6b, Cct7, Cct8, Cd109, Cd52, Cd55, Cd59b, Cdc20, Cdc25a, Cdc34, Cdc73, Cdca8, Cdh2, Cdk1, Ceacam1, Ceacam6, Ces1d, Cetn2, Cfp, Cftr,
Cga, Cgm4, Chchd1, Chgb, Chm, Chml, Chrdl1, Chst10, Chst4, Cish, Ckap4, Clpp, Clpx, Clspn, Cma1, Cmas, Cnih1, Cnih2, Cnih3, Cntn3, Cntn4, Cntn5, Cog1, Cog2, Cog3,
Cog4, Cog5, Cog6, Cog7, Cog8, Col7a1, Commd1, Commd10, Commd2, Commd3, Commd4, Commd5, Commd6, Commd7, Commd8, Commd9, Cop1, Copa, Copb1, Copb2, Cope, Copg1, Copg2, Cops2, Cops3,
Cops4, Cops5, Cops6, Cops7a, Cops7b, Cops8, Copz1, Copz2, Cox5a, Cox5b, Cp, Cpa3, Cpb1, Cpb2, Cpm, Crppa, Cs, Csf1, Csnk1d, Csnk2a1, Csnk2a2, Csnk2b, Cst3, Ctbp1, Ctr9,
Ctsa, Ctsc, Ctsd, Ctsg, Ctsh, Ctsz, Cul1, Cul2, Cul3, Cul4a, Cul4b, Cul5, Cul7, Cul9, Cyld, Dag1, Dap3, Daxx, Dbt, Dcaf10, Dcaf11, Dcaf13, Dcaf17, Dcaf4, Dcaf5,
Dcaf6, Dcaf7, Dcaf8, Dctn1, Dctn2, Dctn3l1, Dctn4, Dctn5, Dctn6, Dcun1d1, Dcun1d2, Dcun1d3, Dcun1d4, Dcun1d5, Dda1, Ddb1, Ddb2, Ddx17, Ddx5, Derl1, Dhdds, Dhps, Dhrsx, Dlat, Dld,
Dlst, Dmp1, Dnajc3, Dnmt1, Dnmt3b, Dohh, Dolk, Dolpp1, Dpagt1, Dph5, Dph6, Dpm1, Dpm2, Dpm3, Dpp4, Drg1, Drg2, Dtl, Dync1h1, Dync1i1, Dync1i2, Dync1li1, Dync1li2, Dynll1, Dynll2,
Ech1, Eci1, Eef1a1, Eef1akmt1, Eef1b2, Eef1d, Eef1g, Eef2, Eef2kmt, Eid3, Eif1a, Eif2b1, Eif2b2, Eif2b3, Eif2b4, Eif2b5, Eif2s1, Eif2s2, Eif2s3, Eif3a, Eif3b, Eif3c, Eif3d, Eif3e, Eif3f,
Eif3g, Eif3h, Eif3i, Eif3j, Eif3k, Eif3l, Eif3m, Eif4a1, Eif4a2, Eif4e, Eif4ebp1, Eif4g1, Eif4h, Eif5, Eif5a, Eif5a2, Eif5b, Elob, Eloc, Enam, Engase, Enpep, ENSRNOG00000062927, ENSRNOG00000064803, ENSRNOG00000066901,
ENSRNOG00000066972, ENSRNOG00000068086, ENSRNOG00000069479, ENSRNOG00000071144, Ep300, Epas1, Eral1, Ero1b, Esr1, Etf1, Etfb, Etfbkmt, Exoc1, Exoc2, Exoc3, Exoc4, Exoc5, Exoc6, Exoc7, Exoc8, F10, F2, F7, F8, F9,
Fam20a, Fam20c, Fau, Fbn1, Fbxl15, Fbxl16, Fbxl18, Fbxl19, Fbxl21, Fbxl3, Fbxl4, Fbxl5, Fbxl7, Fbxo10, Fbxo11, Fbxo15, Fbxo17, Fbxo2, Fbxo21, Fbxo22, Fbxo27, Fbxo30, Fbxo31, Fbxo32, Fbxo4,
Fbxo40, Fbxo41, Fbxo44, Fbxo6, Fbxo7, Fbxo9, Fbxw10, Fbxw11, Fbxw17, Fbxw2, Fbxw4, Fbxw5, Fbxw7, Fbxw8, Fbxw9, Fcgr3a, Fcsk, Fdx1, Fech, Fem1a, Fem1b, Fem1c, Ffar1, Ffar4, Fga,
Fgf23, Fgg, Fh, Fkbp8, Fkrp, Fktn, Fn1, Fn3k, Fn3krp, Folr1, Folr2, Foxk1, Foxk2, Foxl2, Foxo4, Fpgt, Fshb, Fstl1, Fstl3, Fuca1, Fuca2, Fuom, Furin, Fut8, Gadd45gip1,
Galnt1, Galnt10, Galnt11, Galnt12, Galnt13, Galnt14, Galnt15, Galnt16, Galnt17, Galnt18, Galnt2, Galnt3, Galnt5, Galnt6, Galnt7, Galnt9, Galntl5, Galntl6, Gan, Gas6, Gata3, Gata6, Gbf1, Gcg, Gcnt1,
Gcnt3, Gcnt4, Gcnt7, Gcsh, Gfm1, Gfm2, Gfpt1, Gfpt2, Gfus, Ggcx, Gh1, Ghrl, Gip, Glb1, Glud1, Gmds, Gmppa, Gmppb, Gnb1, Gnb2, Gnb3, Gnb4, Gnb5, Gne, Golga2,
Golgb1, Golm1, Gorasp1, Gosr1, Gosr2, Gp2, Gpaa1, Gpc3, Gpihbp1, Gpld1, Gpr119, Gps1, Gria1, Grp, H2ac10, H2ac18, H2ac25, H2ac4, H2aj, H2bc1, H2bc12, H4c1, Hadh, Hcfc1, Hdac1,
Hdac2, Hdac4, Herc2, Hgs, Hic1, Hif1a, Hif3a, Hist1h2bc, Hist1h2bo, Hist1h2bq, Hk1, Hmgcs2, Hnrnpc, Hnrnpk, Hrc, Hsd17b10, Hsp90b1, Hspa8, Hspa9, Hspd1, Htra2, Iars2, Icmt, Ide, Idh2,
Idh3a, Ifih1, Igf1, Igf2, Igfals, Igfbp1, Igfbp2, Igfbp3, Igfbp4, Igfbp5, Igfbp6, Igfbp7, Ikbke, Ikbkg, Il33, Il6, Incenp, Ing2, Inha, Inhba, Inhbb, Inhbc, Inhbe, Ino80, Ino80b,
Ino80c, Ino80d, Ino80e, Ins1, Itih2, Izumo1r, Jmjd4, Jmjd6, Jmjd7, Josd1, Josd2, Kat2a, Kat2b, Kbtbd7, Kbtbd8, Kctd6, Kctd7, Kdelr1, Kdelr2, Kdelr3, Kdm1b, Kdm8, Keap1, Kgd4, Kin,
Klhl11, Klhl13, Klhl2, Klhl20, Klhl21, Klhl22, Klhl25, Klhl3, Klhl41, Klhl5, Klk10, Klk12, Klk13, Klk1b3, Klk1c2, Klk1c4, Klk1c6, Klk5l1, Klk6, Klk7, Klk9, Kng1, Ktn1, L3mbtl2, Large1,
Large2, Ldhd, Leo1, Lep, Lgals1, Lhb, Lias, Lipt1, Lipt2, Lman1, Lman1l, Lman2, Lmcd1, Lmo7, LOC100909916, LOC100910714, LOC120093247, LOC120093819, LOC120097744, LOC134480579, LOC147996909, Lonp1, Lrr1, Lrrc41, Lsamp,
Ltbp1, Ly6d, Ly6e, Ly6g6c, Ly6g6d, Ly6h, Ly6k, Lypd1, Lypd2, Lypd3, Lypd4, Lypd5, Lypd6b, Lypd8, Mageb10, Malsu1, Man1a1, Man1a2, Man1c1, Man2a1, Man2a2, Manea, Map3k7, Mat2b, Matn3,
Mbd1, Mbd5, Mbd6, Mboat4, Mbtps1, Mcfd2, Mcrs1, Mdc1, Mdga1, Mdh2, Mdm2, Mdm4, Me2, Megf6, Meltf, Men1, Mepe, Mettl21a, Mettl22, Mfge8, Mgat1, Mgat2, Mgat3, Mgat4a, Mgat4b,
Mgat4c, Mgat5, Mgat5b, Mia2, Mia3, Mief1, Mitf, Mme, Mmp1, Mmp2, Mmrn1, Mmrn2, Mpdu1, Mpi, Mrpl1, Mrpl10, Mrpl11, Mrpl12, Mrpl13, Mrpl14, Mrpl15, Mrpl16, Mrpl17, Mrpl18, Mrpl19,
Mrpl2, Mrpl20, Mrpl21, Mrpl22, Mrpl23, Mrpl24, Mrpl27, Mrpl28, Mrpl3, Mrpl30, Mrpl32, Mrpl33, Mrpl34, Mrpl35, Mrpl36, Mrpl37, Mrpl38, Mrpl39, Mrpl4, Mrpl40, Mrpl41, Mrpl42, Mrpl43, Mrpl44, Mrpl45,
Mrpl46, Mrpl47, Mrpl48, Mrpl49, Mrpl50, Mrpl51, Mrpl54, Mrpl55, Mrpl57, Mrpl58, Mrpl9, Mrps10, Mrps11, Mrps12, Mrps14, Mrps15, Mrps16, Mrps17, Mrps18a, Mrps18b, Mrps18c, Mrps2, Mrps21, Mrps22, Mrps23,
Mrps24, Mrps25, Mrps26, Mrps27, Mrps28, Mrps30, Mrps31, Mrps33, Mrps34, Mrps35, Mrps5, Mrps6, Mrps7, Mrps9, Mrrf, Mrtfa, Msln, Msra, Msrb1, Msrb2, Msrb3, mt-Atp6, mt-Atp8, mt-Co1, mt-Co2,
mt-Co3, mt-Cytb, mt-Nd1, mt-Nd2, mt-Nd3, mt-Nd4, mt-Nd4l, mt-Nd5, mt-Nd6, Mta1, Mtrf1, Mtrf1l, Muc1, Muc13, Muc15, Muc19, Muc2, Muc20, Muc4, Muc5ac, Muc5b, Muc6, Mul1, Mvd, Mxra8,
Myc, Mysm1, Nadk2, Nae1, Nagk, Nanp, Nans, Napa, Napb, Napg, Napsa, Ncoa1, Ndc1, Ndufa13, Ndufa2, Ndufab1, Ndufs1, Ndufs3, Ndufv1, Ndufv3, Nedd8, Negr1, Neu1, Neu2, Neu3,
Neu4, Neurl2, Nfe2l2, Nfkb2, Nfkbia, Nfrkb, Nfu1, Ngly1, Nlrp3, Nod1, Nod2, Nop58, Notum, Npl, Nploc4, Npm1, Nr1h2, Nr1h3, Nr1h4, Nr1i2, Nr3c1, Nr3c2, Nr5a1, Nr5a2, Nrip1,
Nrn1, Nsf, Nsmce1, Nsmce2, Nsmce4a, Ntm, Nub1, Nucb1, Nudt14, Nup107, Nup133, Nup153, Nup155, Nup160, Nup188, Nup205, Nup210, Nup214, Nup35, Nup37, Nup42, Nup43, Nup50, Nup54, Nup58,
Nup62, Nup85, Nup88, Nup93, Nup98, Nus1, Obsl1, Ogdh, Ogfod1, Ogt, Opcml, Otoa, Otub1, Otub2, Otud3, Otud7a, Otud7b, Otulin, Oxa1l, Oxct1, Oxsm, P2ry2, P4hb, Pabpc1, Paf1,
Pappa, Pappa2, Park7, Parp1, Pccb, Pcgf2, Pcmt1, Pcna, Pcsk1, Pcsk9, Pdcl, Pdha1l1, Pdhb, Pdia3, Pdia6, Pdk1, Penk, Pex10, Pex12, Pex13, Pex14, Pex2, Pex5, Pgap1, Pgm3,
Pgr, Phc1, Phc2, Phc3, Pias1, Pias2, Pias3, Pias4, Piga, Pigb, Pigc, Pigf, Pigg, Pigh, Pigk, Pigl, Pigm, Pign, Pigp, Pigq, Pigs, Pigt, Pigu, Pigv, Pigw,
Pigx, Pla2g7, Plaur, Plet1, Plg, Pml, Pmm1, Pmm2, Pmpca, Pnpla2, Pofut2, Pofut3, Pofut4, Polb, Pom121, Pomc, Pomgnt1, Pomgnt2, Pomk, Pomp, Pomt1, Pomt2, Ppa1, Ppa2, Ppara,
Ppp6c, Ppp6r3, Preb, Prkaca, Prkcsh, Prkdc, Prkn, Prmt3, Prnd, Proc, Pros1, Proz, Prss21, Prss23, Prss41, Psca, Psg29, Psgb1, Psma1, Psma2, Psma3, Psma4, Psma5, Psma6, Psma7,
Psmb1, Psmb10, Psmb2, Psmb3, Psmb4, Psmb5, Psmb6, Psmb6l1, Psmb7, Psmb8, Psmb9, Psmc1, Psmc2, Psmc3, Psmc4, Psmc5, Psmc6, Psmd1, Psmd10, Psmd11, Psmd12, Psmd13, Psmd14, Psmd2, Psmd3,
Psmd4, Psmd5, Psmd6, Psmd7, Psmd8, Psmd9, Psme1, Psme2, Psmg1, Psmg2, Psmg3, Psmg4, Ptcd3, Pten, Ptp4a2, Ptrh2, Qsox1, Qtgal, Rab10, Rab11a, Rab11b, Rab12, Rab13, Rab14, Rab15,
Rab17, Rab18, Rab19, Rab1a, Rab1b, Rab20, Rab21, Rab22a, Rab23, Rab25, Rab26, Rab27a, Rab27b, Rab29, Rab2a, Rab2b, Rab30, Rab31, Rab33a, Rab33b, Rab34, Rab35, Rab36, Rab37, Rab38,
Rab39a, Rab3a, Rab3b, Rab3c, Rab3d, Rab40b, Rab40c, Rab43, Rab44, Rab4a, Rab4b, Rab5a, Rab5b, Rab5c, Rab6a, Rab6b, Rab7a, Rab7b, Rab8a, Rab8b, Rab9a, Rab9b, Rabggta, Rabggtb, Rad21,
Rad23a, Rad23b, Rad52, Rae1, Ranbp2, Rangap1, Rara, Rbbp5, Rbbp7, Rbx1, Rccd1, Rce1, Rcn1, Reck, Rela, Ren, Renbp, Rgs7, Rgs9, Rhoa, Rig1, Ring1, Riox1, Riox2, Ripk1,
Ripk2, Rnf123, Rnf128, Rnf144a, Rnf146, Rnf168, Rnf181, Rnf2, Rnf20, Rnf40, Rnf7, Rora, Rpa1, Rpl10, Rpl10a, Rpl10l, Rpl11, Rpl12, Rpl12-ps2, Rpl12l2, Rpl13, Rpl13a, Rpl14, Rpl15, Rpl17,
Rpl18, Rpl18a, Rpl19, Rpl22, Rpl22l1, Rpl23, Rpl23al1, Rpl24, Rpl26, Rpl27, Rpl27a, Rpl27al3, Rpl28, Rpl29, Rpl3, Rpl30, Rpl31, Rpl32, Rpl34, Rpl35, Rpl35al8, Rpl36a, Rpl36al1, Rpl36l3, Rpl37,
Rpl38, Rpl39, Rpl39l1, Rpl3l, Rpl4, Rpl5, Rpl6, Rpl7, Rpl7a, Rpl8, Rpl9, Rpl9l2, Rplp0, Rplp1, Rplp2, Rps10, Rps11, Rps12l8, Rps13, Rps14, Rps15, Rps15a, Rps16, Rps17, Rps18,
Rps19, Rps2, Rps20, Rps21, Rps23, Rps24, Rps25, Rps26, Rps26-ps13, Rps27, Rps27a, Rps27l, Rps28, Rps29, Rps3, Rps3a, Rps4x, Rps4x-ps13, Rps5, Rps6, Rps7, Rps8, Rps9, Rpsa, Rtn4rl2,
Ruvbl1, Rwdd1, Rwdd2b, Rxra, Rxylt1, Sae1, Safb, Sar1b, Satb1, Satb2, Sbspon, Scfd1, Scg2, Scg3, Scml2, Sdc2, Sec11a, Sec11c, Sec13, Sec16a, Sec16b, Sec22a, Sec22b, Sec22c, Sec23a,
Sec23ip, Sec24a, Sec24b, Sec24c, Sec24d, Sec31a, Sec31b, Sema5a, Sema5b, Senp1, Senp2, Senp5l1, Senp8, Serpina1, Serpina10, Serpinc1, Serpind1, Sftpa1, Sftpb, Sftpc, Sftpd, Shmt2, Siah2, Sin3a, Skic8,
Skp1, Skp2, Slc25a5, Slc30a5, Slc30a8, Slc34a1, Slc34a2, Slc35a1, Slc35a4, Slc35c1, Smad1, Smad2, Smad3, Smad7, Smc1a, Smc3, Smc5, Smc6, Smdt1, Smurf2, Snx3, Socs2, Socs3, Socs5, Socs6,
Sp100, Sp3, Spaca4, Sparcl1, Spcs1, Spcs2, Spcs3, Spg7, Sphk1, Spon1, Spon2, Spp1, Spp2, Sprn, Spsb1, Spsb2, Spsb3, Spsb4, Spta1, Sptan1, Sptb, Sptbn1, Sptbn2, Sptbn4, Sptbn5,
Srd5a3, Srp14, Srp19, Srp54a, Srp68, Srp72, Srp9, Ssbp1, Sspo, St3gal1, St3gal2, St3gal3, St3gal4, St3gal5, St3gal6, St6gal1, St6gal2, St6galnac1, St6galnac2, St6galnac3, St6galnac4, St6galnac5, St6galnac6, St8sia1, St8sia2,
St8sia3, St8sia4, St8sia5, St8sia6, Stag1, Stag2, Stam, Stam2, Stambp, Stambpl1, Star, Stc2, Sts, Stx17, Stx5, Suclg2, Suds3, Sumf1, Sumf2, Sumo1, Sumo2, Sumo3, Suz12, Tab1, Tada2b,
Tada3, Taf10, Taf9b, Tbc1d20, Tcp1, Tdg, Tecta, Tectb, Tex101, Tf, Tfam, Tfap2c, Tfg, Tfpt, Tgfa, Tgfbr1, Tgoln2, Thbs1, Thbs2, Thra, Thrb, Thsd1, Thsd4, Thsd7a, Thsd7b,
Thy1, Timp1, Tmed10, Tmed2, Tmed3, Tmed7, Tmed9, Tmem115, Tmem132a, Tnc, Tnfaip3, Tnip1, Tnip2, Tnks, Tnks2, Tomm20, Tomm70, Top1, Top2a, Top2b, Topors, Tp53, Tp53bp1, Tpr, Tpst1,
Tpst2, Traf2, Traf3, Traf6, Trappc1, Trappc10, Trappc2, Trappc2l, Trappc3, Trappc4, Trappc5, Trappc6a, Trappc6b, Trappc9, Trim27, Trrap, Tshb, Ttf1, Ttll10, Ttll11, Ttll12, Ttll13, Ttll2, Ttll3, Ttll4,
Ttll5, Ttll6, Ttll7, Ttll8, Ttll9, Tulp4, Twnk, Txn1, U2af2, Uap1, Uba1, Uba2, Uba3, Uba6, Ubb, Ubbl1, Ubc, Ubd, Ube2a, Ube2b, Ube2c, Ube2d1, Ube2d2, Ube2d3, Ube2e1,
Ube2e3, Ube2f, Ube2g1, Ube2g2, Ube2h, Ube2i, Ube2k, Ube2l3, Ube2m, Ube2q2, Ube2r2, Ube2s, Ube2t, Ube2w, Ube2z, Ubxn1, Ubxn7, Uchl1, Uchl3, Uchl5, Ufd1, Uhrf2, Uimc1, Umod, Uqcrc2,
Uqcrq, Uso1, Usp10, Usp11, Usp12, Usp13, Usp14, Usp15, Usp16, Usp17l, Usp17l8, Usp18, Usp19, Usp2, Usp20, Usp21, Usp22, Usp24, Usp25, Usp26, Usp28, Usp29, Usp3, Usp30, Usp33,
Usp34, Usp37, Usp4, Usp42, Usp44, Usp47, Usp48, Usp5, Usp7, Usp8, Vcan, Vcp, Vcpip1, Vdac1, Vdac2, Vdac3, Vdr, Vgf, Vhl, Vnn1, Vwa1, Wac, Wdr20, Wdr48, Wdr5,
Wdtc1, Wfs1, Wsb1, Wsb2, Xpc, Xpnpep2, Xrcc4, Ykt6, Yod1, Yy1, Zbtb16, Zbtb35, Zc3h15, Zdhhc2, Zranb1

Pathway: Metabolism of proteins
Identifier: R-RNO-392499.1
